# cell leading edge cell cortex

Organism: Dictyostelium discoideum
Source: Gene Ontology annotations
Aspect: cellular component
Evidence codes: IDA direct assay

The cell cortex of the leading edge of a cell.

Genes annotated directly (7):
- gxcA (IQ calmodulin-binding domain-containing protein): is active in, IDA (part of chemotaxis to cAMP) PMID:15470506
- rac1A (Rho GTPase): is active in, IDA (existence overlaps cell migration) PMID:22302991
- qkgA-2 (ROCO family protein kinase): located in, IDA (existence overlaps chemotaxis to cAMP) PMID:21551065
- sgcA (guanylyl cyclase): located in, IDA (part of response to cAMP) PMID:15601898
- DDB_G0283827 (WASP-related protein): part of, IDA PMID:32524343
- qkgA-1 (ROCO family protein kinase): located in, IDA (existence overlaps chemotaxis to cAMP) PMID:21551065
- DDB_G0287875 (ras association domain-containing protein): is active in, IDA (existence overlaps chemotaxis to cAMP) PMID:37121129

Identifier: GO:1904269
Synonyms: cell cortex of cell leading edge; cell cortex of front of cell; cell cortex of leading edge of cell
Parent terms: is a cell cortex region; part of cell leading edge
